Relations of Homo sapiens EIF5B in curated interaction databases, through Pathway Commons

EIF5B interacts with ABCF2 (BioGRID) [PMID 26344197]; AGR2 (BioGRID) [PMID 30575818]; ANXA5 (IntAct/BioGRID) [PMID 27173435]; BAP1 (BioGRID) [PMID 35446349]; BECN1 (IntAct) [PMID 20562859]; BIRC3 (BioGRID) [PMID 30948266]; BOD1L1 (BioGRID) [PMID 35831314]; BRCA1 (BioGRID) [PMID 22990118, 26831064]; BRD3 (BioGRID) [PMID 30554943]; BRD4 (BioGRID) [PMID 31239290, 32416067]; BRD7 (BioGRID) [PMID 30940648]; C1orf131 (BioGRID) [PMID 26472760]; CALM1 (BioGRID) [PMID 27173435]; CALM2 (IntAct/BioGRID) [PMID 27173435]; CALM3 (BioGRID) [PMID 27173435]; CAND1 (IntAct/BioGRID) [PMID 21145461]; CBL (HPRD) [PMID 8621719]; CBX1 (IntAct) [PMID 21888893]; CDC42 (BioGRID) [PMID 31478661]; CDC42SE1 (IntAct/BioGRID) [PMID 28514442, 33961781]; CDC5L (IntAct) [PMID 20467437]; CDK5 (BioGRID) [PMID 36736316]; CIT (BioGRID) [PMID 31586073]; CMTR1 (BioGRID) [PMID 30320910]; CPNE3 (IntAct/BioGRID) [PMID 27173435].
EIF5B interacts with CRNN (IntAct/BioGRID) [PMID 27173435]; CS (IntAct/BioGRID) [PMID 27173435]; CSNK2A1 (IntAct/BioGRID) [PMID 22113938]; CUL3 (BioGRID) [PMID 35563538]; CUL7 (BioGRID) [PMID 31343991]; DDRGK1 (BioGRID) [PMID 32807901]; DDX60 (IntAct/BioGRID) [PMID 30833792]; DEGS1 (IntAct/BioGRID) [PMID 26186194, 28514442]; DKC1 (BioGRID) [PMID 26344197]; DNAJC2 (BioGRID) [PMID 33957083]; E2F4 (BioGRID) [PMID 35253629]; ECT2 (BioGRID) [PMID 22990118, 31586073]; EFTUD2 (BioGRID) [PMID 28515276]; EGFR (BioGRID) [PMID 28065597]; EIF1AX (HPRD) [PMID 12514125]; EIF1AY (IntAct) [PMID 12569173]; EIF3C (BioGRID) [PMID 22939629]; EIF6 (BioGRID) [PMID 34079125]; ESR1 (IntAct/BioGRID) [PMID 31527615]; ETS1 (IntAct/BioGRID) [PMID 20195357]; FBL (BioGRID) [PMID 34079125]; FBP1 (BioGRID) [PMID 32041737]; FBXW7 (BioGRID) [PMID 29346117, 33658012]; FGF11 (BioGRID) [PMID 28027390]; FN1 (IntAct/BioGRID) [PMID 19738201].
EIF5B interacts with FOXD4 (IntAct/BioGRID) [PMID 25609649]; FOXK2 (IntAct/BioGRID) [PMID 25609649]; FTSJ3 (BioGRID) [PMID 26344197]; FZR1 (BioGRID) [PMID 33306668]; GNL1 (BioGRID) [PMID 26344197]; GPI (IntAct/BioGRID) [PMID 27173435]; GRN (IntAct) [PMID 32814053]; GTF2E2 (IntAct/BioGRID) [PMID 28514442]; HDAC6 (BioGRID) [PMID 35676659]; HDGF (IntAct/BioGRID) [PMID 21907836]; HERC2 (BioGRID) [PMID 29511261]; HLA-A (IntAct) [PMID 34591642]; HMMR (IntAct/BioGRID) [PMID 30021884]; HSF1 (BioGRID) [PMID 36339263]; HSPA1A (BioGRID) [PMID 32687490]; HSPA1B (BioGRID) [PMID 32687490]; HSPA7 (BioGRID) [PMID 32687490]; HSPA8 (BioGRID) [PMID 32687490]; IDH2 (IntAct/BioGRID) [PMID 27173435]; JUN (IntAct) [PMID 25609649]; KIF14 (BioGRID) [PMID 31586073]; KIF23 (BioGRID) [PMID 31586073]; KIF3A (BioGRID) [PMID 35831314]; LGR4 (BioGRID) [PMID 24639526]; LRRC31 (BioGRID) [PMID 33005030].
EIF5B interacts with LRRK2 (IntAct) [PMID 31046837]; MAPK13 (IntAct) [PMID 19135240]; MAPRE1 (BioGRID) [PMID 35271311]; MAPT (IntAct) [PMID 35063084]; MMS19 (BioGRID) [PMID 22678362]; MRPL12 (IntAct/BioGRID) [PMID 27173435]; MTUS2 (IntAct/BioGRID) [PMID 28514442]; MYC (BioGRID) [PMID 29467282]; MYCN (BioGRID) [PMID 35013218]; NAA40 (BioGRID) [PMID 33916271]; NCBP1 (IntAct) [PMID 32960270]; NCL (BioGRID) [PMID 26344197]; NELL1 (IntAct) [PMID 21723284]; NFX1 (BioGRID) [PMID 31059266]; NHP2 (BioGRID) [PMID 26344197]; NOP53 (BioGRID) [PMID 26344197]; NR2C2 (BioGRID) [PMID 30463901]; NR3C1 (IntAct) [PMID 20195357]; NTRK1 (BioGRID) [PMID 25921289]; NUMA1 (IntAct/BioGRID) [PMID 30021884]; NUPR1 (BioGRID) [PMID 32780723]; OBSL1 (BioGRID) [PMID 24711643, 31343991]; OTULIN (BioGRID) [PMID 36398858]; PA2G4 (IntAct/BioGRID) [PMID 27173435]; PAK4 (IntAct) [PMID 29100370].
EIF5B interacts with PAXIP1 (BioGRID) [PMID 22990118]; PDIA3 (IntAct/BioGRID) [PMID 27173435]; PEX1 (IntAct) [PMID 32814053]; PHB1 (BioGRID) [PMID 27025967]; PHLPP1 (BioGRID) [PMID 33397691]; PIAS4 (BioGRID) [PMID 26344197]; PIH1D1 (IntAct/BioGRID) [PMID 24656813, 28515276]; PINK1 (BioGRID) [PMID 31300519]; PLK2 (BioGRID) [PMID 26186194]; PMAIP1 (BioGRID) [PMID 32913203]; POU5F1 (BioGRID) [PMID 21151833]; PRC1 (BioGRID) [PMID 31586073]; PRKAA1 (IntAct/BioGRID) [PMID 20562859]; PRKN (BioGRID) [PMID 35256949, 35509820]; PRPF8 (BioGRID) [PMID 28515276]; PTMA (BioGRID) [PMID 26344197]; PYGL (IntAct/BioGRID) [PMID 27173435]; PYHIN1 (BioGRID) [PMID 28077445]; RB1 (IntAct) [PMID 34591642]; RC3H1 (BioGRID) [PMID 30209976]; RC3H2 (BioGRID) [PMID 30209976]; RECQL4 (BioGRID) [PMID 29229926]; RHOJ (BioGRID) [PMID 26186194]; RNF113A (BioGRID) [PMID 35819319]; RNF8 (BioGRID) [PMID 35831895].
EIF5B interacts with RPLP0 (BioGRID) [PMID 26344197]; RPS6 (BioGRID) [PMID 26344197]; RRP12 (BioGRID) [PMID 26344197]; SERF2 (BioGRID) [PMID 33961781]; SERPINA5 (IntAct) [PMID 24388360]; SFN (BioGRID) [PMID 17361185]; SIRPA (BioGRID) [PMID 19299420]; SIRT7 (BioGRID) [PMID 22586326]; SLFN11 (BioGRID) [PMID 33536335]; SMAD2 (IntAct) [PMID 20195357]; SNCA (BioGRID) [PMID 36634849]; SND1 (IntAct/BioGRID) [PMID 27173435]; SNRNP70 (BioGRID) [PMID 29802200]; SNRPB2 (IntAct/BioGRID) [PMID 27173435]; SNW1 (IntAct) [PMID 20467437]; SOX2 (BioGRID) [PMID 34732716]; SQSTM1 (BioGRID) [PMID 30581152, 33545068]; SRRM1 (BioGRID) [PMID 35831314]; SRSF12 (BioGRID) [PMID 34133714]; STAU1 (BioGRID) [PMID 36232890]; STIP1 (BioGRID) [PMID 33239621]; STXBP1 (IntAct) [PMID 31413325]; SUPT5H (BioGRID) [PMID 35831314]; SWSAP1 (IntAct) [PMID 31665741]; TFCP2 (IntAct/BioGRID) [PMID 25416956].
EIF5B interacts with TGFB1 (BioGRID) [PMID 27684187]; THRB (IntAct/BioGRID) [PMID 30021884]; TIPARP (BioGRID) [PMID 35439318]; TP53 (BioGRID) [PMID 25144556]; TRAP1 (IntAct/BioGRID) [PMID 27173435]; TRIM31 (BioGRID) [PMID 34650049]; TRIM33 (BioGRID) [PMID 36261009]; TRIM67 (BioGRID) [PMID 36215168]; TSSC4 (BioGRID) [PMID 26344197]; TTC29 (IntAct/BioGRID) [PMID 26186194, 28514442]; UBE2A (BioGRID) [PMID 28031328]; UBE2N (IntAct/BioGRID) [PMID 27173435]; UBR4 (BioGRID) [PMID 26344197]; UBR5 (BioGRID) [PMID 31365120]; UFL1 (BioGRID) [PMID 32807901]; USP14 (BioGRID) [PMID 30425250]; WBP4 (BioGRID) [PMID 34133714]; WFS1 (IntAct) [PMID 32814053]; WWP2 (BioGRID) [PMID 31048545]; XPO1 (BioGRID) [PMID 26673895]; XRCC3 (IntAct/BioGRID) [PMID 26496610]; YBX3 (BioGRID) [PMID 22863883]; ZBTB3 (IntAct/BioGRID) [PMID 20211142]; ZBTB38 (IntAct/BioGRID) [PMID 26186194, 28514442]; ZNF207 (IntAct/BioGRID) [PMID 27173435].
EIF5B interacts with ZRANB1 (BioGRID) [PMID 35944360]; ZSWIM7 (IntAct) [PMID 31665741].